# resistance to chemicals: absent (hydroxyurea)

Organism: Saccharomyces cerevisiae S288C
Source: Saccharomyces Genome Database phenotype annotations

Genes whose perturbation gives this phenotype (9):
- FHL1 (Fhl1p): null, heterozygous diploid PMID:28495531
- LAS17 (actin-binding protein LAS17): repressible, classical genetics PMID:35768435
- LCD1 (Lcd1p): null, classical genetics PMID:31369547; reduction of function, classical genetics PMID:31369547
- MEC1 (protein kinase MEC1): reduction of function, classical genetics PMID:28107343; reduction of function, classical genetics PMID:31340146; reduction of function, classical genetics PMID:33169019
- MRE11 (MRX complex nuclease subunit): reduction of function, classical genetics PMID:34075539
- RAD53 (serine/threonine/tyrosine protein kinase RAD53): reduction of function, classical genetics PMID:24815189; null, classical genetics PMID:32130911
- STH1 (RSC chromatin remodeling complex ATPase subunit STH1): conditional, classical genetics PMID:20110349
- WSS1 (metalloendopeptidase WSS1): reduction of function, classical genetics, mutant allele lacking protease activity over expressed in null mutant background PMID:32130911
- YDJ1 (type I HSP40 co-chaperone YDJ1): reduction of function, classical genetics PMID:30452489

Parent terms: is a resistance to chemicals: absent
